Organism: Schizosaccharomyces pombe
Source: Gene Ontology annotations
Aspect: cellular component
Evidence codes: IEA electronic annotation; TAS traceable author statement

Genes annotated directly (4):
- iba57 (iron-sulfur cluster biogenesis IBA57-like protein): part of, TAS PMID:34660592
- isa1 (Fe-sulfur protein Isa1): part of, TAS PMID:34660592
- isa2 (Fe-sulfur protein Isa2): part of, TAS PMID:34660592; IEA
- nfu1 (NifU-like protein nfu1): part of, TAS PMID:34660592

GO term: mitochondrial [4Fe-4S] assembly complex
A protein complex capable of condensing two 2Fe-2S clusters into one 4Fe-4S center in mitochondria. In S. cerevisiae, it consists of Isa1 and Isa2. In humans it consists of ISCA1 and ISCA2. Additional proteins may be present.
Identifier: GO:0120510
Synonyms: ISA complex
Parent terms: is a mitochondrial protein-containing complex; is a iron-sulfur cluster assembly complex
